Organism: Homo sapiens
Source: miEAA, miRWalk GO mature

microRNAs (12):
hsa-let-7a-5p, hsa-miR-125b-5p, hsa-miR-16-5p, hsa-miR-192-5p, hsa-miR-196a-5p, hsa-miR-215-5p, hsa-miR-26b-5p, hsa-miR-27b-3p, hsa-miR-296-3p, hsa-miR-31-5p, hsa-miR-335-5p, hsa-miR-642a-5p

microRNA set: GO0042359 vitamin d metabolic process
